# PRDM9

Organism: Homo sapiens
Source: Harmonizome dataset JASPAR Predicted Human Transcription Factor Targets 2025
Set type: transcription factor
Association: target gene-transcription factor associations predicted using known transcription factor binding site motifs
Measurement: association by computational motif search

PR domain containing 9. The PR domain is a protein-protein interaction module of about 100 amino acids. PR domain-containing proteins, such as PRDM9, are often involved in transcriptional regulation (Jiang and Huang, 2000 [PubMed 10668202]).[supplied by OMIM, Mar 2008] (NCBI Entrez Gene Database, 56979)

Genes (2500):
SYCE3, ANO7, TSPYL2, MAP3K15, PLXNB2, BSG, CPLX1, UBE2L5, RNFT2, SPRING1, ZNF395, BAIAP2L1, NOVA2, PPP2R5C, KCNK15, GRIK5, TRAPPC9, PLPP2, MSRB2, NME8, CNIH3, UCMA, LHFPL3, LINC02893, LMBR1,
PHF7, SIGLEC15, SLCO2B1, FBXO11, RNF213, PABIR2, PASD1, CHD3, CPTP, RUNX1, TMEM164, TVP23C-CDRT4, CTCFL, NOVA1, ENPP6, CAMK2N1, INTS11, NAA38, IQUB, RNASE7, ULK1, SLC8A2, CSNK2A2, GNG8, ARRDC1,
MAP1S, LDB2, USP34, GSDMD, PMM1, KCNQ2, NPRL3, ZBTB7B, PPAN-P2RY11, LRRC4B, AGRN, MEIS3, CACNG4, UPP2, KCNH8, NXN, PRAME, PRKD2, TESMIN, TAF4, CDH24, FOXA2, TMEM240, PHF21A, FOXF2,
SSTR3, SHISA7, JAZF1, GRTP1, ACVR1, TEX9, CAMK2G, NECAB2, VGF, HAPLN4, DMRTC1, ZBTB44, NR1D2, R3HDM4, TSHZ3, ADNP, BHLHA15, CUL3, PDE9A, CCNI, H4C15, LMNA, CARM1, B3GAT1, MRGPRE,
JPH4, LRP5, NETO1, GSDMA, MEIS2, SATB1, SLC6A8, TRABD2B, PBX2, CRB2, PLD5, NPAS2, TSC22D1, PKN1, MARCHF4, SH3PXD2B, CMBL, GRID1, BRAF, CCDC110, DNMT3L, AKT3, CADM4, IGLON5, TUT4,
PDLIM7, GAREM2, APCDD1, TMEM253, CNRIP1, MEX3A, DENR, TBKBP1, FA2H, KALRN, BCL11A, NKX2-2, SF1, PKDCC, RBPMS2, MRPL23, MAX, GAL3ST3, PRDM16, PDE8B, ADAMTS2, EMX2, SERTAD2, KSR2, SAE1,
ZNF579, SALL3, SPAM1, MDGA2, BRWD3, SCNN1G, KCNQ1, LHX4, SLC45A4, FRMD1, POU4F2, ADRB1, CRHR1, STON1-GTF2A1L, TNFRSF13C, CCDC92B, SAMD14, LTBP3, TSPY10, HID1, AIF1L, NR1H2, SSH2, CAMK1D, XKR6,
YPEL4, SLC16A2, BACE2, ZNF512B, RTL4, CNOT4, GALNT15, GDNF, KDM2A, WEE2, DENND11, B3GNT8, SP3, AGO2, KIF13B, PAH, CACNB4, CARD11, NR6A1, PODNL1, WSB2, FAM131B, WWC3, USP27X, UBR5,
ASTN1, FZD7, ENAH, RFLNA, GABBR1, PRKCA, SURF1, BACH2, WDR45B, PLPPR3, LIN7A, ECHS1, PTPN12, SHOX2, ZFP28, POU2F1, PRPF40A, HIPK2, ERG, CAMK2N2, LRIG1, ELOVL1, TBC1D5, RIMS4, DUSP9,
IGSF21, B4GALT5, RANBP9, BEND7, MPP3, TFAP4, SERPINF2, ZBTB7A, GRK5, SKIL, SNX16, KAT2B, ASCL1, KREMEN2, AADACL3, RAB3GAP2, XAGE1A, PPP2R3B, BCORL1, TMEM121B, SHISA5, SMURF1, HOXD10, NTRK3, PRICKLE1,
P3H3, FOXF1, LIF, KANK2, KIFC2, SLCO3A1, AMMECR1L, ZNF319, COMMD3-BMI1, BMP1, CD99, DOK7, TRIM17, TEAD3, PPP2R5E, ARFGEF1, F8A2, FOXK1, CXXC4, HLA-DMA, KCNIP3, FOXO4, CLSTN1, SLC18A3, ADCY8,
ZNFX1, TNS1-AS1, RAI2, ASMTL, PRICKLE4, GOLGA6L1, AFMID, TRERF1, ZC3H4, VAV1, ZIC5, KCNV1, DCAF12L2, FZD2, INSYN2A, AMOT, SHANK1, GATAD2B, SAMD1, DNPEP, PTPRH, ATXN2, CPNE5, POLR2H, PAPPA,
AVPR1B, MCF2L, POU3F2, ETF1, MED13L, DACH1, STX1B, ZNF574, TMEM132C, DIRAS1, UNC5C, SLC66A3, GPR26, BRD1, MAGEA9B, DNAJC5, ZNF618, HIF3A, TK1, PRSS22, VPS37C, PPP1R18, PARD3, HOMER3, NXT2,
PABIR3, RFX4, ZNRF3, NPY4R2, MLLT3, IFI27L2, BEND5, F8A1, HEBP1, CAPZB, RNF208, GCGR, BCL2, EPS8L2, SMIM29, FAM120C, LIN28A, SRRM3, RFX3, SLITRK3, IRX5, IRF2BP2, CDK9, CDH2, MAP3K21,
RORA, TIMP2, SLC39A13-AS1, EZR, NLGN1, SEMA3F, CLCF1, MAGI1, PRDM15, SEMA4D, IGF2BP2, CDC42BPB, KCNJ10, REV3L, KPNA3, TRPC5, MBD6, PJA1, LAG3, VENTX, ANP32A, ZSWIM9, CHSY3, SPINK2, SPRED2,
GNAQ, PRDM11, MYO19, SLC22A17, PEMT, PLEKHM1, NOG, MTSS2, MKRN1, TYR, KCNK3, EOLA2, VEZF1, PCDH10, ZNF705B, AP1G1, TIAL1, SMAD2, FBXO41, CD200, FGD1, POGZ, AAMP, BRD10, PIANP,
KLF4, SUMO2, ARRDC2, STK39, KIRREL1, TWSG1, FAM78B, DUSP15, MMD2, GDF6, KLF16, PLCD3, ING3, TBC1D10A, HOXC9, CNOT6, DLG5, SBNO2, PALM, DKKL1, PDCD1, HOXD3, KCNK9, ERBB3, ZCCHC10,
PABPC1L2A, COX17, TRAF3, GRB14, PCDH7, ZNF827, CDC25C, CACNA1H, UNC13D, GRIN2B, LMTK1, SERTAD4, EIF4G3, SMG1, MYPOP, SPNS1, RSF1, DVL1, ZNF385A, KCNT2, ELF4, CTNNBIP1, TTLL9, NCOR2, ALCAM,
CYP24A1, RCAN3, SLC12A7, RAPGEF2, H1-0, VEGFC, ZBTB20, XRCC1, TPBGL, FOXI1, HNRNPF, MAB21L2, PKNOX2, RNF38, SLC1A4, SETD3, NAT16, ZFYVE28, SMIM44, RINL, NRAS, CNTNAP1, KCNE5, IRX2, PRRX2,
CDH23, PKMYT1, C1RL, ZSWIM6, CSAD, RAD21, NEFM, KDELR2, PSCA, MSX1, RAB6B, TXNDC16, PDGFC, EPS15, PLEKHA7, CERS1, CSMD1, THUMPD2, UBA3, SESTD1, TGIF2-RAB5IF, SCN4B, ZNF281, CCNK, NR2F6,
LDOC1, NCKAP5L, ZFP36L2, SCUBE3, GOLGA6L6, GOLGA6L24, DPP9, LUZP4, FOXC1, FAM110A, HPN, PXDN, QTGAL, DBNDD1, ZCCHC14, WDR47, MAGED4B, SLIT3, ZNF641, PTPRA, TP53I11, MSRB3, SETD1B, HERC4, PTPRJ,
PIP4P2, PFKL, TMEM161B, ZNF521, ZNF703, HAS2, GRK3, YARS1, ARHGEF17, ST8SIA2, SMG6, KRTAP10-5, CXCR4, PURA, SPPL2A, ZC3H12C, KCNAB3, PID1, MGAT4B, WNK4, MACF1, HOXC13, KCTD15, OAZ2, REPS2,
ONECUT3, CDHR3, ALOX12B, DUSP16, SCMH1, ARHGEF5, IL11, RAB28, ADAMTS3, CACNA2D4, SENP3, XPO7, FBXW7, TMEM221, MED6, CRIM1, TTC7B, FGF10, NLRP4, NDRG3, RHOXF2B, RAB5A, PLXNC1, CACNA2D1, AK1,
PRKAA1, EGR3, TPT1, KCNK7, MARVELD3, FOXE3, LRRC73, SMURF2, MEF2D, SGPP2, HS2ST1, AAMDC, CD163L1, ASF1B, XYLT1, RBMS1, SUSD4, FBXL20, ANKH, EGLN1, TICAM1, LEPROT, CLCN2, SRMS, CASZ1,
ZYX, ZNF611, RGL2, CCDC188, CLEC11A, CABP7, FGF3, CELF6, CERK, EPHA1, ZNF296, BCL3, ZFPM1, RPS6KL1, MMP28, PPP1R15B, LGALS7B, ALPL, ACVR1B, JAKMIP1, ZFP41, CLMN, NOC2L, MAMSTR, PPHLN1,
YAF2, MLXIPL, RAB6A, KCNH7, UNC80, PIGU, GLRA1, SCD5, WNK3, SBNO1, GAB4, MN1, NIPAL4, CHRDL2, DCUN1D3, ERI2, APBB2, COL24A1, CHKA, HS3ST5, CCN2, CHRM4, KLHL13, NGFR, PTMS,
TMEM65, PTPRCAP, BRAT1, KLHL32, IFNGR2, POM121L12, HOOK1, POLR1D, FMN1, NPHP3, MLLT1, PURG, WRN, SLC25A23, SGSH, HMCN2, VSTM2L, PHOX2A, LRRC37A3, XPNPEP2, TMEM40, GATA2, EPHX3, PSIP1, PRTFDC1,
SLIT2, KCNQ4, ANGPTL8, COL13A1, RCN3, ATXN7L1, GDF15, RBPMS, RGS11, AUTS2, SEMA4A, KLHL25, PDE2A, DCAF12L1, PPP3R2, MED14, RTN4RL2, RFWD3, MCAM, GPSM1, RYR3, SPATA31A3, MAGEA10, MYL6, FXYD6-FXYD2,
R3HDM2, CAMSAP2, DLL4, HNRNPL, HDAC5, IRX1, NUTM2E, FOXH1, PPP1R16A, POU4F3, DOK5, GPR27, KLF3, CYB5R1, WBP1L, AMPH, FJX1, GALP, RASIP1, ACBD4, BBLN, ANKS1B, TBC1D10B, PATL1, GNB1,
PLCXD1, MSN, TRIP6, ASPHD2, AZIN2, VAMP2, MAGED4, AFG3L2, TMEM255B, PPFIA3, KIF9, CRTAC1, ZNF367, NECTIN2, KCNA5, ARHGEF1, SLC16A11, SHKBP1, CACNG8, FBXL4, ADAMTS7, FXYD7, ZNF384, RGS17, WT1,
GPR162, PTPRR, MAN1A2, PIWIL1, PDIA2, PWWP2B, ZNF541, COL5A1, STAU1, ESYT3, DGKI, ATP2A1, IGF2BP3, ADGRL3, TPM1, SCN1B, PPIE, KCNK1, ZXDC, ENPP1, TWIST1, LRP12, AHCYL2, GRIP2, RREB1,
FEZF2, C1QTNF5, NOTCH3, SPATA6, TUBB4A, DNMT3B, RAB1A, LAMA5, MAGEA2, KRTAP2-2, RIPK2, ATP8B2, SAMD4B, BRMS1L, SSR1, ZBTB21, CHD6, RTL5, PDE1B, RABAC1, CORO1B, XKR7, RNF228, ZDHHC12, PABPC1,
TXN2, EPHB4, C2CD4C, SUCLG2, KMT2C, TULP4, TMEM163, RTL6, GRSF1, CEND1, TTYH3, JAG2, FOXI3, IER5L, KCNMB4, PHRF1, DLGAP3, ZIC2, DDIT3, ADCK5, MAGI2, PEDS1, CASK, TP53INP1, ST6GALNAC2,
MLLT6, ATP1A2, ASTN2, NLK, ENC1, STRN, KRTAP2-3, AXL, MEX3D, PDGFB, TBC1D9, COL16A1, ENO3, RGS10, ARHGAP42, TRPM5, DAGLA, MEIS1, PPP1R12A, LIN9, NHSL1, DYNLL1, KCNB2, YWHAG, NCS1,
ITPKB, KRTAP10-1, MAGEC1, GABRD, GSE1, OR10H5, NKRF, PATZ1, FOXD3, AKIRIN2, GUCY1A2, ZFAND5, KLHL1, MINDY4, ARHGEF25, FASN, BAD, ATP6V1B1, STK38, SRRM4, SNX6, YBX3, ATP2B4, KDM3B, NUP160,
MXRA7, SHOX, CCDC112, ZBTB24, UAP1L1, GABRA6, SYDE1, NXPH4, DCBLD2, SLC38A1, DPF1, GNG4, USP46, GRIFIN, KRI1, XPO6, FAM131C, SRR, NALF2, TSPAN31, RGS9BP, MOGAT3, AURKAIP1, EPN1, DIAPH1,
EBF4, NUAK1, ZNF516, KIF26A, SFRP2, ARHGAP22, RARG, PTK7, PHF12, FBN3, DENND10, ATP8B3, MAGEL2, ZNF160, LRBA, CCDC178, KLHL17, DNER, GAP43, SDR42E2, USP39, MEGF9, TERT, SMPD1, PLA2G12A,
ASPHD1, TARS3, CFAP99, LHX9, TELO2, FOXG1, SHC2, ITPR1, SMIM24, CRYZ, TYW3, SEZ6L2, CCND2, HOXB2, BOD1, CLIP3, CFAP43, ITSN1, MEMO1, PPP3CB, SOX21, IGLL1, GTF2A1, USH1G, CLN3,
MATN4, KCNC4, SIPA1L1, SLC7A6, CUEDC1, RND2, TNFRSF4, EFS, UBE2Z, SYNJ2, KCNH6, PDE5A, WWC2, SH3PXD2A, ATP9B, NKX2-8, EN1, SRCIN1, NRTN, SMIM22, SEPTIN12, TMEM89, FNDC10, INPP5F, USP25,
CBFB, TRIB2, HOOK3, LYRM1, RING1, GMFG, GRHL1, BRINP1, SNAI3, ADCY2, TG, CYP26B1, CDK13, CFAP418, ZFR, RAB13, NEMP1, DLX5, CNFN, IDNK, DRD4, ODAD2, ZNF865, KCNK12, SERPINE1,
APOA2, BEAN1, CACNG7, HES3, TOB2, STK24, CDC37, SCGB1A1, RAB33A, RTL8B, CAMK1, ZNF761, GLTP, HSDL1, DNAAF1, HERC2, TMEM276-ZFTRAF1, LIX1L, PFN1, CHEK2, RASA3, KCNMA1, TESK2, CCER2, HP1BP3,
SPPL3, ADAMTS5, PIK3R3, TGFB1, ZBTB12, BAZ2A, DNAJC22, MSI1, ZMIZ2, PTPN9, NPDC1, NPPC, ALOX5, PRKD3, PUSL1, MKLN1, TMEM266, SHISA8, POU3F3, HOXB4, ACOXL, SETD2, HRK, NCOA4, METAP1,
RPS6KA3, ZMAT1, GJC2, GNA13, MAFA, DNAJC13, PTRH1, UBE2K, GATA1, SKIDA1, IL23A, FAM234A, ADCY5, TNIK, ERC2, COL20A1, STUM, CHML, TMEFF2, KRT7, CDC50A, CNOT6L, DOCK9, ARPIN-AP3S2, DCAF5,
SYDE2, PSG6, XPO5, SLC35E4, PCSK5, LRRC38, TPM4, GREB1L, ZNF609, EFNB3, HOXA5, CACUL1, FBXO2, ALPK3, ATG9B, GOLGA2, ZNF652, EML3, OPCML, TRNP1, PAQR9, BARHL2, FNTA, UBE2J2, ERGIC1,
USP32, GOLGA6L26, ZSWIM4, ZMIZ1, MIA3, GPRIN1, MPPED2, MMP11, STRN3, TIMP1, U2SURP, CD8A, PFKM, AGPAT3, HNRNPDL, UTP18, PRCD, ROCK1, SEPTIN10, ARHGAP9, PGAP1, KLF12, CTNS, CPLX3, POU6F1,
GBX2, KCTD1, PCDHB16, HOMER1, ARSD, PAWR, PRR29, NEDD4, TRIM24, MFGE8, SMG9, DENND5B, NCOA6, DOCK6, ACAP2, CRTC1, PPP2R2C, PINX1, ADORA1, ITGA5, USP38, WBP1, TRAPPC3, SEMA5B, UACA,
ENTPD8, TRAF6, RAG1, ADAMTS9, DHX58, DBX2, CMTM4, BLM, SMARCD3, FMNL3, IL36RN, CD27, LY6G6C, MCFD2, CPEB4, ZDHHC14, HLA-F, HOXD13, RHPN2, ANKRD52, AGFG2, CSMD2, ASH1L, CNTNAP2, EVA1B,
CEP131, STOM, RGS19, OPRL1, MARK1, ARID3C, SYN1, NKX1-1, COG2, TUBB3, TH, ZBTB25, TNS2, HEY1, FCHSD1, CSAG3, NCOA3, OPA3, MCEMP1, SCAF1, SYT10, COLEC11, KCNH3, LONP1, ITM2C,
RNF170, TRIM62, WNT4, TSPAN32, FOXP1, FBXO24, SLC25A37, ATP5PF, GFPT2, NLRP3, GPC4, SCYGR2, WIF1, GOLGA6L2, PIAS3, UBE2Q2, TPGS1, POC1B-GALNT4, HRURF, DDX59, RAB12, BIRC7, SH3BP2, TASOR, ALPP,
ZNF888, UBTD2, PDZD4, AGPAT2, SND1, GSG1L, MYL11, PTGR3, CHD1, ADCY7, MAPK9, CADPS, FEV, DCTD, ZNF7, RASSF2, MAGEA6, ZMYM2, STAG3, KHDRBS3, SMIM10L2B, ORC4, CASKIN1, LNX2, PNMA6A,
ARHGAP23, VILL, RGMA, MAP4K5, DNAAF9, TARM1, SENP7, FCHSD2, INTS6, KLK8, SOWAHC, USP48, SHPK, ADRA2B, NYNRIN, SRPK1, CRTC3, ACTN1, USF3, CMTR2, METRNL, EFCAB6, HPCAL4, JAG1, KCNIP2,
GPR137B, RFNG, CACNA2D2, PHOSPHO1, FAM90A16, FAM90A9, FAM90A8, FAM90A18, HEXIM1, SLC24A3, SH3GLB2, MECOM, BHLHE40, XPO1, DYNC1LI1, ZNF362, PAX1, PNKD, CCDC92, ATXN1, MAF, NFXL1, PIGP, PEAK1, NPHS1,
GNB3, ENOX1, SLC25A34, NANOS1, LRRTM1, VWA1, ANO10, NTNG2, DENND4C, MANF, KRTAP10-2, CCKBR, KCNJ8, DEAF1, COL1A2, EFNA5, COL27A1, VSTM5, NPTN, KIF13A, SAMTOR, SLC12A2, DCAF11, PTGFRN, PKIA,
ZNF83, HSPA8, GALNT9, PRRG3, FLT3, ALDOB, PREX1, CCDC42, KRTAP10-3, TGOLN2, PLXNA2, ADCYAP1R1, PYGO1, MARCHF10, TOP1MT, MMS19, PPP6R1, GLUL, ENO2, NACAD, ARHGAP8, FAM3B, ATP2A3, LEF1, IRAK1,
LPCAT1, KAT6A, HS3ST4, GOLGA6A, LRFN4, TINAGL1, GHSR, ALX1, RASA4, ESAM, HPDL, PTPRD, RASA4B, SRRM5, MRPL20, CCM2L, RASA2, NAT14, NBEA, NKAIN1, FBXL17, KRTAP4-12, PTP4A2, LMNTD2, ENOPH1,
TENM1, MAP4, RNASEH2A, CAMTA1, SLC25A6, SPOP, CCL24, ZNF665, MVB12B, MAP4K2, EIF4E1B, SNCB, AGTPBP1, MED15, MMP19, TSPAN9, ZNHIT1, ZNF699, C5, TKT, PRR3, TNFRSF1B, CCNF, TSLIG3A, FAM20A,
HES5, LLGL1, DOCK7, BMP8B, ANKRD17, BACE1, TCERG1L, FLII, SETBP1, MAN1C1, UQCR11, PYCR1, MAJIN, FAM90A14, MIER2, ABITRAM, IFNLR1, PRRT2, PLEKHH3, TBC1D1, ADAMTS18, HMG20A, REM2, CCAR1, VAT1,
BCL6, PCDH1, TTC3, ZSCAN9, MXRA5, ENTREP3, SDC3, KCNB1, KLK12, LIM2, MTA1, PIKFYVE, DPP8, DOCK11, SLC35G5, CBX4, SPRN, FAXC, KDM7A, STAT5B, RNF103, SSRP1, ASNS, AKR7A3, B3GLCT,
CIZ1, HRH2, RBFOX2, IRS4, BCKDK, TRPC3, RGS8, NUP54, NELFA, DNAJB8, GPR42, ETNK2, POLR2I, PRLHR, RIC8B, OPN1LW, ACTC1, IQCC, HPSE, HS3ST1, FAM47E-STBD1, MED26, CHST2, LRRC10B, TCEA1,
PDZD7, ANO1, CYP2A6, UNC119, STAC2, PDCL, FBXW11, GPR101, APOA1, RNF145, B4GALNT3, POLR3C, ARID4B, TOB1, DMRT3, SALL1, DBN1, DCAF15, PUS1, SLC22A31, PRMT6, MRGPRF, HHIP, CSPG4, CACNB1,
EP300, IFFO1, ADAM19, SFPQ, ICA1, ZKSCAN2, SIRT1, TOX, RHBDL3, SLC5A3, RNF175, DNAJB5, DENND4B, TMA16, H1-10, GOLGA6L10, ADGRG2, SOAT2, CHORDC1, PRSS21, USF2, SOX18, KCND1, H2AX, IFT25,
PLTP, SCYGR4, SYPL1, SYNGR4, TMEM143, NKX6-2, CLTRN, ZNF280D, SPATA1, SCN5A, KIF5C, DIPK1A, MMGT1, LOX, ELOF1, TMEM47, H3C13, SYP, ZDHHC21, CRHR2, GLS2, TMEM259, ARSA, SLC43A1, MTUS2,
STOX2, AFF4, GNL1, SKAP1, SPEG, SLC25A1, SH3RF1, NTF3, TMEM158, SACK1G, PLAGL2, ARPC4-TTLL3, H2AZ1, ACSL4, PTPN14, SLC25A29, CIMAP1A, COX20, SLC6A20, TRIB1, UBE2E1, GTF2B, GAS6, HOATZ, ARF3,
BCAM, BOD1L1, PHIP, YJEFN3, PDE4D, TLE1, NUDT14, SCRT1, STRN4, INSYN1, SMIM46, HSDL2, ISL2, NUP153, RAB5C, COL11A1, KLHL29, MSTO1, AP2A1, ARAP3, KCTD8, BEND4, OSER1, PLPP4, ANKRD65,
ECD, CSF2RA, RC3H1, ALX3, TNFRSF11A, OLFM2, CBX7, TUB, THSD7A, MCTP1, GSDME, CIB2, NYAP1, ARNT2, LGALS12, RRBP1, LOXL4, CIART, FBRS, TAS2R1, MMACHC, PEA15, FZD10, SMPD3, HSD17B4,
FAM221B, ATP2B1, CACNA1B, SNX21, TNNC2, IDH3A, LRP8, MIER1, BCL9, MYO5B, RIIAD1, GATA6, HSP90AA1, PACS1, TBX1, EGR1, FBLN5, HSPB2, MAP7, PPP4C, SCAF4, ROM1, LOC390937, CCDC122, EIF5AL1,
FLVCR2, WNT3, ZNF318, CD177, MAFB, TYROBP, KCNA6, WDFY1, FAM120B, ST3GAL1, GOSR2, SH3KBP1, VPS53, CERCAM, TCAP, AK8, TMEM263, PITPNM3, RILPL1, SYNC, FYN, CACNG2, ELAPOR2, FOXO6, SLC7A14,
PNPLA6, IL17RA, POLK, OSGIN1, F8A3, TRIM35, PTK2B, SFTPA2, TCEA2, SLURP2, GPR83, NBEAL2, CLIC3, NACC2, CCDC88B, TTC6, SLC9A7, FUT3, APPBP2, HEATR6, GIPC1, KRABD3, TET3, INHBB, NANOS3,
INO80, IFNL3, PEDS1-UBE2V1, CDAN1, CERS6, SH3BGRL, ERFE, CDK17, MYEF2, MYMK, CHMP4B, ATP6V1E2, ATOH1, LMAN1, DUSP8, SPEGNB, PPM1H, MYO1E, CORO2A, MYO5C, CPSF4L, HLA-DOA, TRIM67, POFUT1, GEMIN4,
NECAB3, UST, PIERCE1, BRD3, STX16, ETFDH, ARHGAP35, LEFTY2, CIROZ, SAMD12, DCHS2, YIPF6, PSG4, PROCA1, AIF1, REEP1, CLASP1, CCDC183, HTR3D, SMTNL1, IGSF22, MAP3K7, CHCHD7, CDK5, PABPN1,
NABP2, PIAS1, UGGT1, FAM90A15, FAM90A20, FAM90A5, FAM90A13, FAM90A3, FAM20C, PIP4K2A, DCDC2, TMEM245, TYRO3, EEIG2, AGO4, GPR12, TMED2, KLHL35, LINS1, KRT16, ACADVL, PEG10, KCNIP4, ADD2, F8,
MTMR4, SHANK3, TRIM71, SMARCC2, HERC5, COL12A1, SMNDC1, CADPS2, CALCR, HOXA1, OXER1, DOC2B, INCA1, TMEM132A, IRF2BPL, CCBE1, ZNF696, DHX34, DOCK5, SHROOM4, TNFRSF12A, TRAPPC10, CCSAP, VCX2, SLTM,
TMCC3, STYX, ZFTA, LGR4, ELF2, BEST2, ARMCX5-GPRASP2, EMP3, DNAI4, PTCHD1, SLC4A8, HMX1, ITPRIPL2, MYCBP2, RNF152, PRR30, TNNT3, SNTG2, MYO18A, TLNRD1, WNT9B, GALNTL6, DRD5, NCOA1, KCNG1,
SP4, DNAJB14, SEPTIN5, HTR1B, SFXN5, TENT5B, NR3C2, UBL4A, ABCC8, UBC, OPRD1, RYK, RSPH1, ADRA2C, NAB2, TIRAP, GPN3, CD44, CKB, CDCA2, FGF18, LRRC32, TTLL8, GDF7, IGFBP5,
F2R, ARHGEF16, FLYWCH2, DPY19L1, AQP12A, NCCRP1, ENPP5, AGXT, PTGES2, WASF1, STT3B, PPP3CA, GCAT, IL17RC, CHRNA5, NUP155, ANKRD13B, ETHE1, ASPNAT, PAIP1, GABBR2, PSME1, TAOK1, SYTL4, SMAD9,
TSPAN12, PPDPF, KHSRP, GCSH, PHF21B, PRPSAP1, TRMT61A, AIFM2, FAM20B, SYNGR1, GREB1, DRAP1, BCL11B, NDUFB11, FUOM, KLK6, INAFM2, SCO2, FKBP8, PTPRN2, KRTAP4-8, AP5B1, CHCHD10, FAM25G, SRGAP2B,
PPP1R9B, BLVRA, FAIM2, RPS6KA1, CAMK2D, SLC9A5, ARHGAP32, ATP5ME, ZNF414, PARD6B, MEST, PLK5, TSC22D4, GSTT2B, RABL6, SLC12A1, CYS1, PRTG, ATXN7L3, C2CD2L, APRT, BEND6, YPEL3, KIF26B, CALM3,
DDI2, SLC38A3, ST6GALNAC4, PARP9, GARIN5A, ZBTB34, UBE2W, PRDM12, CEACAM16, IL15RA, CYP4F11, KSR1, BLNK, TP53BP1, OTP, BBS2, TIMM17A, FAM168A, GSKIP, GFRA3, DESI2, TMEM200B, TAS1R2, PAFAH1B3, CUX1,
KIAA2013, BMP7, WDR97, FAM90A17, UTF1, COL22A1, KLHL42, BAZ1B, CALHM1, GPC1, CDPF1, SIX6, ACO1, GZMA, SLC49A3, GDAP1L1, GPR63, EPX, ATP8A1, ERICH6B, HNRNPA0, SH2B3, CSE1L, PJA2, DUSP2,
SGCE, KY, FNBP1, TEX13A, LDLRAD3, CSTB, HOXB3, HOXB6, GPR139, RAP2A, NAAA, CHKB, EIF4EBP1, NANOS2, SLITRK4, RCOR2, RGPD6, FKBPL, SPMIP5, PDCD7, AJAP1, CYB5R3, TBX3, NRL, KCND2,
MTCL1, NOL4L, CRYL1, NECTIN4, MEX3B, PKD2L1, PAXX, CFAP97, GJD2, ZC3H7A, PRAM1, PHYHIP, SLC66A2, ASPDH, ZDHHC17, CILP, CACNG6, EFCC1, OBSL1, IGFN1, TPTE, TSEN54, POU4F1, TMEM145, HECTD4,
GJD3, SDCCAG8, RAB42, N4BP2L1, SUSD2, SLITRK1, TGFB3, ZNF853, LMBR1L, LRP11, FBLN2, IL21R, ALKBH5, MAPK11, PIAS4, ZCCHC3, RASGRP2, GRAMD1B, CT45A8, POFUT4, BTG2, FSCN1, IRX3, ATP1A3, CFL2,
FAM228A, CYP1A1, ITGA9, ZC3H3, CHCHD3, CHST3, PSME4, VTA1, GARIN5B, ARHGDIG, PARM1, RTN2, PTGER3, FLNC, LINC02762, SQSTM1, RPL22, CDH4, PMEPA1, KLK1, DAZ3, DAZ1, NUBP2, FGF13, PRKCSH,
FOXN1, APLN, DRC11L, ARHGEF3, MRTFA, IGFBP6, ACSS1, APOC2, ZNRF1, ZNF232, ZNF48, ARHGAP10, SPACDR, TTBK2, PCNP, UBAC1, CDKN1C, S100A10, SPMIP4, VASN, SLC35G3, RGS7, BEX3, SPEM1, RTL8A,
ABCB9, DCTN2, CHAMP1, B4GALNT1, SYCP2, JMJD1C, NT5C3B, OOEP, MESP2, ACTN4, TMEM50B, LCN12, UCN2, ALMS1, ERN1, LRFN1, GMDS, WWP1, MESP1, CARD19, NPIPA6, ASB10, PIK3C2B, HGSNAT, CARS2,
KIDINS220, DST, RAB21, GREP1, CRLF2, GAST, CFAP46, TMED7-TICAM2, SCRT2, TNFRSF9, MARCKSL1, MOCOS, H2AC11, IL3RA, TMC8, CENPS-CORT, PUS7, HYI, DMRTC2, NKD2, TMEM276, TRAPPC4, RPS25, ADAMTS17, TLE5,
EFEMP1, LFNG, EFHD1, MILR1, NHSL2, DCAF12, TPTEP2-CSNK1E, PGLYRP2, NRG4, GPC5, ZNF236, YKT6, POMC, BIRC5, OAF, PRR12, FRMD4B, SPTBN1, GOLPH3L, COX8C, THOC7, FOXB1, MLST8, LGALS1, MOGAT2,
RNF182, DLX1, SPTBN2, CHRNG, HR, FAM236C, WBP11, CUL7, NFX1, ARL6IP6, SSX4, GIGYF2, OLA1, TTF2, PTPRU, MAP2K2, NUDT22, MAFK, DMXL2, GM2A, TMT1B, COPS6, SECISBP2L, PRKAG2, ELFN1,
THSD7B, PLAU, ZNF492, DCUN1D5, GTF2IRD2B, FOXJ2, CCER1, ATP6V0A2, DENND3, ADSS1, PRSS41, SLC12A8, COLEC12, ZNF677, NDUFAF6, HMGB3, NXF2B, SMIM7, IRS1, GRIN2A, KRTAP10-6, PHTF1, PHPT1, CHD7, PPP1CC,
FOXP2, SIK3, PPP2R3A, ADRB2, C1QL4, RRP8, RIMS2, PILRA, GABRA4, RNF115, HECW1, CYFIP1, GSTA3, ID1, JOSD2, BMPR2, DCLK1, KIAA1549, HIBADH, PRR35, SELENBP1, MTX1, RUFY4, INSRR, MAML2,
ISG20L2, CASKIN2, RHOG, SLC22A12, P3H2, S100A13, ADGRA1, PHGDH, AQP3, SLC39A7, DGKA, LACRT, ZFHX3, SIX3, PTPRS, PITX1, HSPA12B, ZNF713, FIZ1, CORIN, SYCN, CYP46A1, IRGC, NXPE3, SLC22A3,
SLC37A2, REPS1, SOCS6, EPS15L1, MOCS1, DYRK1B, COL2A1, SPTSSB, SNRPA, NCAPG, PNMA3, OTOP3, TMBIM6, TAOK2, GPR180, CTPS2, KCNN3, HNF1A, CAMTA2, TRIM21, LY6G6F, MTOR, CPEB2, SLC38A5, NUP205,
EML4, DPEP3, COL8A2, SDR16C5, CERS4, LPCAT4, EXOSC6, LRMDA, IL22RA1, AKR7L, ZFP62, ANKRD62, FAM193A, RRAS, CCAR2, FGF20, SMOX, SERPINB1, PTPMT1, PPP1R14B, SPTB, ABHD14A-ACY1, TMEM178B, TPRG1L, CCDC59,
NR4A2, AGAP1, SMCO2, USP42, FRMPD1, BNIP3, BARD1, KCTD13, SPESP1, HDAC6, TRAPPC14, RASD1, RNF103-CHMP3, TTC9B, SALL4, POLH, MFSD6L, ANK1, ZDHHC3, SYT2, TBC1D13, RGS12, CCNYL1B, ANKRD9, IDH3B,
NUTF2, STON2, SCT, MYDGF, CCNY, CRABP2, CD164, FNIP1, RASAL1, PDLIM4, SEZ6, PDZD2, TEAD2, PRR22, KIAA0930, VIL1, SLC45A3, SRXN1, BARHL1, MAP3K3, PKP2, AFDN, EIF3G, FAM228B, VSIG8,
ABTB1, FAAP100, ATP6V0A1, TAF9B, MAD1L1, SLC27A4, SYNJ1, BNIP2, P2RX2, COL7A1, RAP1GAP, SLC68A1, BTG1, EPOP, ACTL6B, ZNF212, NUP43, MOSPD1, ACSF2, ZNF28, TMEM91, FSIP2, GIGYF1, SGK3, ERVMER34-1,
ADAMTSL3, TP73, RIBC2, SMC1B, GGT7, SUSD3, MRPL40, ZNF407, ELOVL2, ZNF836, IGF2R, BSX, EDC4, RAI14, SPRR1A, METTL26, PANX2, FAF2, IGFBP7, RAET1L, OTOP1, IHH, ZNF251, FBXO33, USP37,
CLBA1, NPTXR, COBL, LYPD4, PPP1R12C, BLACAT1, CS, YWHAZ, MTRF1, KRTAP5-11, LCTL, UBE2E2, FTHL17, ATG2B, TAF1L, HHATL, MAP7D1, HAUS7, PHGR1, UBE2R2, CREBBP, TRA2A, SRSF9, ENG, RNF112,
KCNQ3, NDST2, NUDT12, INTS4, CIB3, SPACA5B, GGTLC3, LSR, WHR1, DLX2, EEA1, WNT10A, XKR5, MARCHF11, AFTPH, OMP, LCNL1, CALN1, COL11A2, DHFR, KLHL9, GNG5, PIP4K2B, SPEM2, NR0B2,
GSK3B, DPYSL3, ABCA7, NAA11, CMTM7, STIMATE-MUSTN1, HAAO, CYTH2, CIMIP2B, KIF19, HSD11B2, UBAP2, TEAD4, VCY, SOWAHD, RHEB, N4BP2, MUSK, KRT86, CSNK1G1, MTURN, STPG4, SLC4A2, CD40, BARX2

Link: https://ncbi.nlm.nih.gov/gene/56979
